GO term: mitotic DNA replication initiation
Species: Gallus gallus
Database: Gene Ontology annotations
Description: Any DNA replication initiation involved in mitotic cell cycle DNA replication.
Identifier: GO:1902975
Synonyms: DNA replication initiation involved in mitotic cell cycle DNA replication
Parent terms: is a nuclear cell cycle DNA replication initiation; is a mitotic cell cycle process; part of mitotic DNA replication
Aspect: biological process
Evidence codes: IBA biological aspect of ancestor; IEA electronic annotation

Genes annotated directly (5):
- CDT1 (chromatin licensing and DNA replication factor 1): involved in, IEA
- MCM3 (minichromosome maintenance complex component 3): involved in, IBA
- MCM4 (minichromosome maintenance complex component 4): involved in, IBA
- POLA1 (DNA polymerase alpha 1, catalytic subunit): involved in, IEA
- MCM2 (minichromosome maintenance complex component 2): involved in, IBA
